Organism: Homo sapiens
Source: Enrichr library CellMarker Augmented 2021
Set type: marker genes of a cell type
Resource: http://biocc.hrbmu.edu.cn/CellMarker/

Genes (92):
ARRB2, LILRB3, PGLYRP1, MAP4K2, GPBAR1, CFP, ATG16L2, CSK, ITGA2B, GP9, MMP25, DDX11L9, PRMT2IP, LY6G6E, ABCA7, FCER2, UNC13D, CD37, GRK6, TREML1, DYTN, MPL, PCP2, GMIP, ZNF592,
GP5, DGKD, LY6G6F, GP1BA, FAM78A, NLRC4, PF4V1, STK10, PTPN18, GRK2, FCN1, RASGRP4, ARHGEF1, LYL1, WAS, LILRA1, NFE2, MYO9B, TSSK4, IL17RA, PF4, PTCRA, CLEC1B, DIAPH1, FMNL1,
TBC1D10C, RGS18, FBRS, PADI4, CABP5, CXCR2P1, STAC3, TREML2, DDX11L10, MYO1F, RUFY1, DOK3, IL9RP3, MCEMP1, PPBP, SLX4, GATA1, ALOX12, ACRBP, TLN1, TSPAN32, ARHGAP45, TMEM91, TGFB1, GFI1B,
C11orf21, SLFN14, C19orf38, P2RX1, RGL4, PILRA, SSH2, FERMT3, PRAM1, TUBB1, NCF1, GP6, POU5F1P3, MAX, NCF1B, NBEAL2, SCGB1C2

Gene set: Platelet:Liver
